# Urea cycle disorders

Organism: Homo sapiens
Source: Enrichr library Rare Diseases AutoRIF Gene Lists
Set type: genes associated with a disease
Resource: https://amp.pharm.mssm.edu/geneshot/

Genes (247):
UMPS, HMGCL, CPT2, RAB27A, FGG, POLL, MAGEB16, TSPAN7, SLC25A12, DMD, SYTL5, MMUT, TLE5, PCK1, DDIT3, BCR, SNAP25, SLC25A29, RELA, HRC, CTNS, CYP1A1, JAK2, AURKA, SLC7A2,
AQP4, SPINK1, NIN, NF1, CYP21A2, CCK, SLC6A8, CPE, PGD, OPA3, PCNA, DPYD, TF, SLC13A5, MCC, TNFRSF25, ABO, NPY, OAT, BAD, TNF, NPS, APP, IL17C, HLCS,
PNP, TMEM70, KIT, PIP, CLU, RAG2, SRGN, SLC25A1, PSEN1, SLC7A7, CHAT, ME2, FAU, TAFAZZIN, CCNB1, HPN, CYP3A4, PSEN2, PRKN, AIDA, F2, RPGR, TERT, IL10, ACADS,
ASL, GPD2, ABCB11, CLDN5, NAPB, CAST, CYP3A7, DNAJC19, CASP3, NMS, CDK5, CD36, DBT, MAL, CNTF, NAGS, FAP, CYP2B6, BNIP3, CASP12, AGA, ENDOU, AURKB, MID1IP1, PAH,
FER, BAX, TSPO, POLE, PNLIP, BDNF, CYP2E1, FAS, SERPINE1, MCCC1, UGT1A1, MAK, SERPING1, GAN, MID1, NOS2, EGF, CA5A, ATP6V1B1, IGFBP3, XK, MCCC2, ORC1, ERF, ARC,
SLC25A13, CBS, SLC25A2, ATP8B1, ATP6V0A4, PRODH, GAMT, MDM2, GATM, VIT, ALB, GAA, CFTR, C6, CNTNAP1, CIT, BRAF, GK, CPS1, FAH, ADM, TP53, IDS, ACADVL, C5,
ALDH4A1, ATM, ALK, TG, C2, NOS3, RPE, MCM2, OTC, CD28, DTNB, MGA, RAN, TSC2, CGA, TYR, CDK6, HCRTR1, EIF4E, PRL, HSPA2, CA2, AUH, ETV6, CA1,
BCS1L, PTER, PRMT7, SLC25A15, CD46, ARG1, HPRT1, CYBB, XIAP, CDKN1C, FOS, CIC, VIP, MBP, SRM, SERAC1, SRC, SOD1, HSPA8, CAD, ASS1, NAPA, SLC7A5, IL2, PYY,
DEPTOR, MALL, REN, SLC13A2, NOTO, POR, LCT, LAT, KY, MTM1, MTOR, CD4, ELP1, MYC, RET, TTR, ARG2, NODAL, PTS, FOXP3, CPM, AFP, CRP, UBC, SRY,
SVEP1, ATF4, CDK2, GFAP, COIL, GALE, EBP, SRI, BOLL, MTHFR, BCL2, FANCD2, DCAF11, GYPE, PML, THEMIS, STAT6, STAT3, GAL, CYP3A5, GCDH, SCD
